MBD4
Homo sapiens, Harmonizome dataset Pathway Commons Protein-Protein Interactions

methyl-CpG binding domain protein 4. The protein encoded by this gene is a member of a family of nuclear proteins related by the presence of a methyl-CpG binding domain (MBD). These proteins are capable of binding specifically to methylated DNA, and some members can also repress transcription from methylated gene promoters. This protein contains an MBD domain at the N-terminus that functions both in binding to methylated DNA and in protein interactions and a C-terminal mismatch-specific glycosylase domain that is involved in DNA repair. Alternatively spliced transcript variants encoding multiple isoforms have been observed for this gene. [provided by RefSeq, Jan 2013] (NCBI Entrez Gene Database, 8930)

Link: http://www.ncbi.nlm.nih.gov/gene/8930
Set type: interacting protein
Association: protein-protein associations from low-throughput or high-throughput protein-protein interaction data
Measurement: association by data aggregation

Genes (21):
PRKCA, CDCA2, SIN3A, KDM1A, TAF1, HDAC1, TRIM27, E2F1, HTT, NRF1, UBC, CSNK2B, MLH1, MYC, FADD, HNF4A, FAS, SUMO2, DNMT3B, SUV39H1, MAX
